Phenotype: Lumbar kyphoscoliosis
Species: Homo sapiens
Database: Human Phenotype Ontology gene annotations
Identifier: HP:0004619
Parent terms: is a Kyphoscoliosis; is a Lumbar scoliosis; is a Lumbar kyphosis

Genes with this phenotype in their diseases (2):
- COL2A1 (collagen type II alpha 1 chain): Kniest dysplasia (OMIM:156550)
- ATG7 (autophagy related 7): spinocerebellar ataxia, autosomal recessive 31 (OMIM:619422, 1/10)
